Organism: Homo sapiens
Source: Enrichr library ARCHS4 TFs Coexp
Set type: genes whose expression correlates most with the named gene across public RNA-seq samples
Resource: http://amp.pharm.mssm.edu/archs4

Genes (299):
HNRNPUL1, TPX2, CBX3, WBP4, RFC4, NEMP1, GCN1, ADSS2, HASPIN, RFC3, IPO4, TIMELESS, FOXC1, E2F1, DEPDC1, ZNF646, CHML, ACIN1, RECQL4, PRCC, RCC1, POM121, AMD1, TACC3, MIS18BP1,
AC008753.3, MAML1, DHX9, POLR3G, KCTD15, ZNF598, FBXO5, ZNF703, GATAD2A, MACROH2A1, SPAG5, AEN, FANCI, CDC6, ADNP2, SF1, SUPT3H, RNF44, MDC1, INCENP, MKI67, FUBP3, EIF3B, SLC7A1, SRSF2,
NUCKS1, DDX18, USP1, RPSA, QSOX2, RPL7A, GINS1, SETD1A, HNRNPU, NUP205, HSPD1, TOMM70, PRKDC, EIF3A, STK26, PARP1, PRRC2A, PPIF, CHERP, SERBP1, DPPA4, VRTN, CNOT1, BRPF1, MAB21L2,
HNRNPM, LL0XNC01-131B10.2, HIRA, ZNF740, MSH6, URB2, TCF3, IPO7, UBTF, TRIM28, HEATR1, SART3, BRD2, ZWINT, TRRAP, MAZ, PABPC1, PTBP1, FANCA, ZNF687, PBX2, SSRP1, UBE2E1, SNRPA, LARP1,
FAM149B1, HNRNPL, CENPU, RCC2, EIF3E, KPNB1, RPS6, RPL12, SRPK1, NCAPG, PHB1P5, ESPL1, CDT1, WDR5, IPO5, NUP153, MYBBP1A, EEF2, SPINDOC, NUFIP2, PNN, RRP1B, PRPF8, KHDRBS1, RAD54L,
SNX12, RMI2, PA2G4, FEN1, ATXN2L, YBX1, UBA2, GEMIN4, KIF14, RBPMS2, CAD, UNG, TYMS, CDK12, SMARCC1, TOPBP1, RPL10A, PLK4, HNRNPA2B1, NOP14, PPP1CC, ZNF367, MCM10, NAA50, GART,
XPO5, SFPQ, NUS1, ANP32B, OR7E7P, JARID2, IREB2, NACC1, DDX11, PRPS1, PDCD2, BUB1, ZIC5, TCOF1, TAF4B, SMC1A, SMAD7, RPS4XP4, RFWD3, DTL, NOLC1, DAZAP1, MCM2, DDX21, SEPHS1,
PRMT2IP, KIFC1, HNRNPA3, BUB1B, NCAPD2, RPS17, SYNCRIP, ISL2, MCM5, NASP, UGGT1, ORC1, L1TD1, SENP3, MCMBP, CPSF7, PAICS, KLHL15, IRS4, DHFR, NUP62, LYN, SAE1, SF3A1, DDX54,
CHAF1A, CDCA5, ILF3, CENPO, MCM3, SINHCAF, SLC16A1, TMPO, MCM6, RPS8, ANP32A, KHSRP, SMC4, CCNA2, ZCCHC3, HOXD13, CTPS1, LEMD3, HNRNPA1, XPOT, NCAPG2, PSIP1, KIF4A, MCM4, MCM7,
MAD2L1, ETF1, RPS4X, MYBL2, SF3B3, JADE1, NUP210, HDGF, EEF1A1, RANBP1, CDCA4, RPL4, PABPN1, NSD1, DKC1, ICE1, EIF3J, HELLS, NPM1, PCNA, EXO1, CLSPN, HCFC1, SLC1A5, TRA2B,
ATF4, TCF19, TFDP1, DDX46, MASTL, DDX39B, CDC45, SNRPB, NUP188, POLE, MTHFD1L, IGF2BP1, SRRT, JPT2, LMNB1, MIS18A, CBX2, SRSF1, MAPK14, U2AF2, PRPF19, PPP4R3A, DIAPH1, LAPTM4B, MBTD1,
RP6-24A23.6, ATP6V1E2, WDHD1, FUS, SPEN, HNRNPAB, HNRNPF, NSD2, PDCD11, TICRR, CDK2, BCOR, TOP1, LMNB2, TARS1, CHD4, SMARCD1, RBM12, NAP1L1, CDC25A, G3BP1, HIC2, SSB, HNRNPD

Set: E2F3 human tf ARCHS4 coexpression
